Gene set: testis
Species: Homo sapiens
Database: Harmonizome dataset Phosphosite Textmining Biological Term Annotations
Description: A typically paired male reproductive gland that produces sperm and that in most mammals is contained within the scrotum at sexual maturity. (BRENDA Tissue and Enzyme Source Ontology, BTO_0001363)
Set type: biological term
Association: protein-biological term associations by occurrence of biological term in abstracts of publications describing phosphosite on protein
Measurement: association by text-mining

Genes (67):
LRATD1, PDHA1, OXSR1, H2BC1, BCL2, THOP1, APP, OAZ2, SNRK, TFPT, PRKCZ, PPP1R14D, TSKS, GKAP1, SMC1A, TESK1, CDC25B, ISYNA1, STK39, PRKACB, AURKC, STK11, MAPK3, INCA1, PIK3R3,
GRK5, DGKK, CDKN1B, CDC25C, STAR, SPACA1, SRPK1, CDK16, TSPYL2, POLR2A, CABYR, SOX9, WEE1, AR, RARA, CFL1, NOS1, CABS1, PBK, NR5A1, TSSK3, NR2C2, TP53, PPP1R2, COMT,
PPP1R2B, ATF2, GOLGA3, EEF1A1, SRCIN1, TSSK4, PRL, PTK2, CCND1, PDHA2, NUTM1, ATM, TRIM28, BCL2L12, H1-6, CREB1, CCNL2
